Gene set: PMC6941795 F2
Species: Homo sapiens
Database: Enrichr library PFOCR Pathways 2023
Study: PMC6941795
Set type: genes read from a pathway figure of a published paper
Resource: https://pfocr.wikipathways.org/

Genes (9):
AR, ATF2, CD36, CIDEA, DIO2, MCU, PRDM16, RYR2, UCP1
